# primary coenzyme Q10 deficiency 8

Organism: Danio rerio
Source: Alliance of Genome Resources disease annotations
Evidence codes: IEA electronic annotation

A primary coenzyme Q10 deficiency that has material basis in an autosomal recessive mutation of the COQ7 gene on chromosome 16p12.3.

Associated genes (1):
- coq7 (coenzyme Q7, hydroxylase): implicated via orthology, IEA based on CAT5 (Sce), COQ7 (Hsa)

Identifier: DOID:0070245
Synonyms: coenzyme Q10 deficiency-8; COQ10D8
Parent terms: is a coenzyme Q10 deficiency disease
